neoplasm of the respiratory system
Homo sapiens, Harmonizome dataset HPO Gene-Disease Associations

A tumor (abnormal growth of tissue) of the respiratory system. (Human Phenotype Ontology, HP_0100606)

Link: http://compbio.charite.de/hpoweb/showterm?id=HP:0100606
Set type: phenotype
Association: gene-phenotype associations by mapping disease genes to disease phenotypes
Measurement: association by data aggregation

Genes (37):
PPP2R1B POU6F2 BRAF EGFR IGHV4-34 MLH1 MAP3K8 RASSF1 STK11 DICER1 EWSR1 TP53 MDM2 H19 WT1 ERBB2 HPGD SFTPA2 KRAS TRPV3 SLCO2A1 DIS3L2 PIK3CA PTEN MSH2
BAP1 WRN MSH6 IRF1 PRKN AKT1 DLEC1 MBTPS2 NOTCH3 CHEK2 PDGFRB SLC67A1
